Phenotype: abnormal oviduct transport
Species: Mus musculus
Database: Mouse Genome Informatics, Mammalian Phenotype annotations of single-gene genotypes
Description: increased or decreased rate of passage of embryos or oocytes from the ovary to the uterus
Identifier: MP:0003700
Parent terms: is a abnormal oviduct physiology

Genes whose perturbation gives this phenotype (1):
- Safb (scaffold attachment factor B): Safb<tm1So>/Safb<tm1So> PMID:15798188
